CNDP2
Homo sapiens, miEAA, NPInter mature

microRNAs (16):
- hsa-miR-4329
- hsa-miR-501-3p
- hsa-miR-484
- hsa-miR-466
- hsa-miR-33b-3p
- hsa-miR-502-3p
- hsa-miR-3151-5p
- hsa-miR-616-3p
- hsa-miR-3065-3p
- hsa-miR-4324
- hsa-miR-4264
- hsa-miR-18b-3p
- hsa-miR-106a-3p
- hsa-miR-513c-5p
- hsa-miR-514b-3p
- hsa-miR-1200
